host-mediated modulation of intestinal microbiota composition
Homo sapiens, Gene Ontology annotations

The biological process involved in maintaining the steady-state number of cells within a population of free-living cells such as the bacteria in the gut.

Identifier: GO:0048874
Synonyms: host-mediated regulation of intestinal microbiota composition
Parent terms: is a homeostasis of number of cells; is a host-mediated perturbation of symbiont process
Aspect: biological process
Evidence codes: IBA biological aspect of ancestor; IEA electronic annotation; IMP mutant phenotype; ISS sequence or structural similarity

Genes annotated directly (9):
- CARD9 (caspase recruitment domain family member 9): involved in, IMP PMID:33548172; IEA
- CX3CR1 (C-X3-C motif chemokine receptor 1): involved in, ISS; IEA
- LRRC19 (leucine rich repeat containing 19): involved in, ISS; IEA
- MUC2 (mucin 2, oligomeric mucus/gel-forming): involved in, ISS
- NAPEPLD (N-acyl phosphatidylethanolamine phospholipase D): involved in, ISS; IEA
- NLRP6 (NLR family pyrin domain containing 6): involved in, IEA
- NOD2 (nucleotide binding oligomerization domain containing 2): involved in, ISS
- SPRR2A (small proline rich protein 2A): involved in, ISS
- ST6GALNAC1 (ST6 N-acetylgalactosaminide alpha-2,6-sialyltransferase 1): involved in, ISS; IBA; IEA
